Poliovirus type 2 strain Lansing: curated Gene Ontology annotations
Source: UniProt-GOA
Evidence codes: ISS sequence or structural similarity

ribonucleoside triphosphate phosphatase activity (molecular function, GO:0017111)
- P06210 (Genome polyprotein): enables, ISS

positive stranded viral RNA replication (biological process, GO:0039690)
- P06210: involved in, ISS

symbiont-mediated activation of host autophagy (biological process, GO:0039520)
- P06210: involved in, ISS

symbiont-mediated suppression of host mRNA export from nucleus (biological process, GO:0039522)
- P06210: involved in, ISS

symbiont-mediated suppression of host translation initiation (biological process, GO:0039606)
- P06210: involved in, ISS

host cell cytoplasm (cellular component, GO:0030430)
- P06210: located in, ISS

host cell nucleus (cellular component, GO:0042025)
- P06210: located in, ISS
